PMC8751600-aging-13-203759-s002.xlsx-Sheet1-Supplementary Table 1 Genes In Green Module Were Highly Correlated With The Expressions Of PKMYT1 PKMYT1
Homo sapiens, Enrichr library Rummagene kinases

Study: PMC8751600
Set type: gene sets mined from supplementary tables of open-access papers
Resource: https://rummagene.com/

Genes (634):
ABTB3, ACBD7, ACHE, ACTN2, ADA, ADAMTS14, ADAMTSL5, ADGRB2, ADGRV1, ADORA2B, AIF1L, AKAP6, AKR1B10, AKR1B15, ALDH1L1, AMZ1, ANK3, ANKRD13B, ANLN, APBA2, APLP1, APOBEC3B, APOBEC3D, APOBEC3F, APOBEC3G,
APOBEC3H, AQP9, ARHGAP11A, ARHGEF19, ARL4C, ARL9, ASF1B, ASPM, ASTN2, ATAD5, ATP8B3, AUNIP, AURKA, AURKB, B3GALT5, B4GALNT4, BARX1, BCAS1, BEND6, BIRC5, BLM, BORA, BRCA1, BRCA2, BRIP1,
BRSK1, BSPRY, BUB1, BUB1B, C1QTNF1, C1QTNF6, C1R, C1S, C3, C4BPA, CABYR, CACNA1G, CADM3, CAMK2N2, CAVIN4, CCDC91, CCN5, CCNA1, CCNA2, CCNB1, CCNB2, CCNE1, CCNE2, CCNF, CDC20,
CDC25A, CDC25C, CDC42BPG, CDC45, CDC6, CDC7, CDCA3, CDCA5, CDCA7, CDCA8, CDH1, CDH15, CDH16, CDK1, CDK5R1, CDK5R2, CDKL2, CDKN3, CDS1, CDT1, CEBPB, CENPA, CENPE, CENPF, CENPH,
CENPI, CENPK, CENPM, CENPO, CENPP, CENPU, CENPV, CENPW, CEP19, CEP55, CERCAM, CFAP300, CFAP45, CFAP47, CFH, CFHR3, CFHR4, CGN, CHAF1B, CHEK2, CHRDL2, CHRNA5, CHST5, CHST6, CIDEC,
CILP2, CIT, CKAP2L, CKS2, CLCN5, CLDN3, CLDN4, CLIC6, CLIP3, CLMP, CLSPN, CNGA1, CNTN2, CNTNAP1, COBL, COL22A1, COL4A3, COL4A4, COL7A1, COLGALT2, COPZ2, CPA4, CPLANE2, CRB3, CRYBG2,
CTHRC1, CTSL, CTSV, CYP1B1, CYP4F3, DCX, DDIAS, DEPDC1, DEPDC1B, DGKG, DIAPH3, DISP2, DLG2, DLGAP5, DLX4, DMBT1, DMC1, DMRT3, DNAH3, DNAJC12, DRP2, DSCC1, DTL, E2F1, E2F2,
E2F7, E2F8, EDA, EFHD1, EFNA5, EGFL6, ELFN2, ELOVL3, ELOVL7, EME1, EMX2, EN2, ENAM, ENPP5, EPOP, ERC2, ERCC6L, ESCO2, ESPL1, ESRRG, EXO1, EXPH5, EYA1, EZH2, F2,
FAAP24, FAM20A, FAM216A, FAM47E, FAM47E-STBD1, FAM78B, FAM90A1, FAM90A10, FAM90A12, FAM90A13, FAM90A14, FAM90A15, FAM90A16, FAM90A17, FAM90A18, FAM90A19, FAM90A20, FAM90A22, FAM90A23, FAM90A24, FAM90A26, FAM90A27P, FAM90A2P, FAM90A5, FAM90A7,
FAM90A8, FAM90A9, FANCA, FANCB, FANCD2, FAXDC2, FBN2, FBXO43, FGF5, FHL2, FKBP10, FMOD, FNDC4, FOXA2, FOXM1, FRMD5, FXYD2, GAREM1, GARNL3, GAS2L2, GFPT2, GINS1, GINS2, GINS4, GJA3,
GJB6, GLS2, GNG4, GNG7, GPR153, GPR173, GPR19, GPRIN1, GRAMD1C, GRIK4, GRIN2B, GSDME, GSG1, GTSE1, GUCY2D, GXYLT2, H2BC5, HASPIN, HELLS, HJURP, HMGA2, HMMR, HOXA13, HOXB13, HP,
HPCAL4, HPDL, HPR, HROB, HS3ST3A1, HTR1D, HTR3A, HYAL1, IBSP, ICAM5, IFNE, IGDCC4, IGF2BP3, IGFBP1, IGSF5, IL1R2, IL20RB, IL27RA, IL31RA, INHBC, INHBE, IQGAP3, IRF6, ITPKA, JPH2,
KCND1, KCNE5, KCNH3, KCNS1, KCTD17, KDELR3, KHDC1, KHDC1L, KIF11, KIF14, KIF15, KIF18A, KIF18B, KIF20A, KIF21A, KIF23, KIF2C, KIF4A, KIF4B, KIF7, KIFC1, KIRREL2, KIRREL3, KLHL35, KNL1,
KREMEN2, KRT19, LAMB3, LARGE2, LBP, LEF1, LEMD1, LHX2, LIN7A, LINGO4, LMNB1, LMO1, LRG1, LRP8, LRRC8E, LRRN4CL, LYPD1, MAD2L1, MAP7, MAPK8IP1, MAT1A, MCM10, MCM8, MDK, MELK,
MELTF, MEX3A, MFSD2A, MKI67, MLLT11, MMP13, MMP17, MMP19, MMP7, MND1, MNX1, MOCOS, MSANTD3-TMEFF1, MSX2, MT1X, MT2A, MTBP, MTFR2, MTTP, MUC13, MUC17, MXRA8, MYBL1, MYBL2, MYLK2,
MYRIP, NCAM1, NCAM2, NCAPG, NCAPH, NCS1, NDC80, NEB, NEFL, NEFM, NEIL3, NEK2, NKAIN1, NKX3-2, NLGN2, NMU, NPC1L1, NR3C2, NSUN7, NTRK1, NUF2, NUMBL, NUSAP1, OIP5, ORC1,
ORC6, OVOL1, OXCT2, P2RX6, PADI3, PAIP2B, PANK1, PANX2, PAQR4, PAQR5, PARPBP, PBK, PCBP3, PCLAF, PDE10A, PDGFRL, PDIA2, PEBP4, PHLDA2, PIMREG, PIP5K1B, PITX1, PITX2, PKMYT1, PKP3,
PLA2G4D, PLAAT1, PLEKHA7, PLK1, PLK4, PLLP, PLP2, PLTP, PLXNB3, POC1A, POLE2, POLQ, POLR3G, PPARGC1A, PPEF1, PPP1R1A, PPP2R2C, PRG2, PRKN, PRR11, PRSS1, PRSS2, PRSS3, PRSS3P2, PRSS8,
PSRC1, PTGFRN, PTHLH, PTPRH, PTPRN, PTTG1, PTTG2, PTTG3P, PYCR1, RAB3IP, RAD51, RAD51AP1, RAD54B, RAD54L, RAI2, RARRES1, RASGEF1C, RBPMS2, RCAN2, RCC1, RDM1, RECQL4, RETREG1, RGS17, RGS20,
RHBDL2, RIBC2, RIN1, RLN1, RLN2, RMI2, RNF152, RNF180, RORB, RORC, RPP40, RRM2, RTKN2, RTN2, RTN4RL1, RUMY1, RUMY2, RUMY3, RUMY4, RUNX1, RYR2, S100A3, SAA1, SAA2, SAA4,
SACK1D, SAMD5, SAPCD2, SCG5, SEC14L2, SERPINA3, SERPINF1, SERPINI1, SGO1, SGO2, SGSM1, SHCBP1, SHISA4, SHOX2, SIX2, SKA1, SKA3, SLC18A3, SLC19A1, SLC2A4, SLC35E4, SLC38A5, SLC52A1, SLC52A2, SLC60A1,
SLC7A5, SLITRK2, SLN, SLPI, SMC1B, SMIM3, SOWAHB, SOX6, SP5, SPATC1L, SPC24, SPC25, SPHK1, SPINK13, SPOCK1, SPON2, SPSB1, SPX, SRD5A2, STEAP3, STIL, STK39, SULT4A1, SYBU, SYN1,
SYNGR4, SYT12, TAFA3, TCF19, TDRD5, TEDC2, TF, TFF2, TFPI2, TGFBI, THRB, TICRR, TK1, TLCD3B, TLL2, TMEFF1, TMEM125, TMEM132A, TMEM25, TMEM44, TMEM45A, TMEM72, TMEM92, TNNT1, TONSL,
TOP2A, TP73, TPPP, TPX2, TRAIP, TRIB3, TRIM2, TRIM46, TRIM54, TRIP13, TRO, TROAP, TRPM8, TRPV3, TSKU, TTK, TTYH1, TUB, TUBB3, TYRO3, UBE2C, UBE2T, UBXN10, UCN2, UGT1A10,
UGT1A7, UGT1A8, UGT1A9, UGT3A1, UGT3A2, UHRF1, ULBP1, ULBP2, ULBP3, USH2A, VASH2, VPS37D, VSIG10L, VSTM2L, VWA7, WDHD1, WDR62, WDR72, WDR76, WFDC5, WNT3, WNT5A, WNT5B, WNT7B, WT1,
XRCC2, ZBTB7C, ZC2HC1C, ZDHHC15, ZIC2, ZNF365, ZNF385B, ZNF880, ZP1
